GO term: ciliary neurotrophic factor receptor binding
Species: Rattus norvegicus
Database: Gene Ontology annotations
Description: Binding to a ciliary neurotrophic factor receptor.
Identifier: GO:0005127
Parent terms: is a cytokine receptor binding
Aspect: molecular function
Evidence codes: IBA biological aspect of ancestor; IEA electronic annotation; IPI physical interaction; ISO sequence orthology

Genes annotated directly (7):
- Clcf1 (cardiotrophin-like cytokine factor 1): contributes to, ISO | enables, ISO
- Cntf (ciliary neurotrophic factor): enables, IPI with Cntfr PMID:1648265; IEA; IBA
- Crlf1 (cytokine receptor-like factor 1): contributes to, IEA; ISO
- Ctf2 (cardiotrophin 2): enables, IEA
- Il6st (interleukin 6 cytokine family signal transducer): enables, ISO
- Lifr (LIF receptor subunit alpha): enables, IBA; ISO
- Osmr (oncostatin M receptor): enables, IBA
